GO term: deoxyribonuclease inhibitor activity
Species: Bos taurus
Database: Gene Ontology annotations
Description: Binds to and stops, prevents or reduces the activity of deoxyribonuclease.
Identifier: GO:0060703
Parent terms: is a nuclease inhibitor activity
Aspect: molecular function
Evidence codes: IEA electronic annotation

Genes annotated directly (1):
- DFFA (DNA fragmentation factor subunit alpha): enables, IEA
